Organism: Homo sapiens
Source: Harmonizome dataset HMDB Metabolites of Enzymes
Set type: metabolite
Association: protein-metabolite associations by manual literature curation
Measurement: association by literature curation

Genes (34):
- APOA1 (apolipoprotein A1)
- APOA4 (apolipoprotein A4)
- APOA5 (apolipoprotein A5)
- APOB (apolipoprotein B)
- APOC3 (apolipoprotein C3)
- APOE (apolipoprotein E)
- CD36 (CD36 molecule (CD36 blood group))
- CEL (carboxyl ester lipase)
- CES1 (carboxylesterase 1)
- CETP (cholesteryl ester transfer protein)
- CPT1A (carnitine palmitoyltransferase 1A)
- CPT1B (carnitine palmitoyltransferase 1B)
- CPT2 (carnitine palmitoyltransferase 2)
- DGAT1 (diacylglycerol O-acyltransferase 1)
- DGAT2 (diacylglycerol O-acyltransferase 2)
- LIPA (lipase A, lysosomal acid type)
- LIPC (lipase C, hepatic type)
- LIPE (lipase E, hormone sensitive type)
- LIPF (lipase F, gastric type)
- LIPG (lipase G, endothelial type)
- LPL (lipoprotein lipase)
- MGLL (monoglyceride lipase)
- MOGAT1 (monoacylglycerol O-acyltransferase 1)
- MOGAT2 (monoacylglycerol O-acyltransferase 2)
- MOGAT3 (monoacylglycerol O-acyltransferase 3)
- MTTP (microsomal triglyceride transfer protein)
- P4HB (prolyl 4-hydroxylase subunit beta)
- PLB1 (phospholipase B1)
- PNLIP (pancreatic lipase)
- PNLIPRP1 (pancreatic lipase related protein 1)
- PNLIPRP2 (pancreatic lipase related protein 2 (gene/pseudogene))
- PNPLA3 (patatin like domain 3, 1-acylglycerol-3-phosphate O-acyltransferase)
- PNPLA4 (patatin like domain 4, phospholipase and triacylglycerol lipase)
- SLC27A1 (solute carrier family 27 member 1)

Gene list: TG(20:3(5Z,8Z,11Z)/20:3n6/18:2(9Z,12Z))
Link: http://www.hmdb.ca/metabolites/HMDB51196
